GO term: leukocyte cell-cell adhesion
Species: Xenopus tropicalis
Database: Gene Ontology annotations
Description: The attachment of a leukocyte to another cell via adhesion molecules.
Identifier: GO:0007159
Synonyms: leukocyte adhesion; leukocyte cell adhesion
Parent terms: is a cell-cell adhesion
Child terms with annotated genes: leukocyte adhesion to vascular endothelial cell (3)
Aspect: biological process
Evidence codes: IBA biological aspect of ancestor

Genes annotated directly (3):
- jam2 (junctional adhesion molecule 2): involved in, IBA
- itgb2 (integrin subunit beta 2): involved in, IBA
- fermt3 (FERM domain containing kindlin 3): involved in, IBA

Further genes annotated to more specific terms (3):
podxl2 selp selplg
